juxtamedullary cortex
Mus musculus, Alliance of Genome Resources curated wild-type expression

Identifier: EMAPA:37623
Parent terms: part of renal cortex
Aspect: anatomical structure

Genes expressed here (1):
- Bicc1 (BicC family RNA binding protein 1): (TS28, immunohistochemistry) PMID:24594709
